Set: myocardial infarct; atherosclerosis, coronary
Species: Homo sapiens
Database: Harmonizome dataset GAD Gene-Disease Associations
Description: disease cluster belonging to disease group cardiovascular (Genetic Association Database)
Set type: disease
Association: gene-disease associations curated from genetic association studies
Measurement: genetic association by data aggregation from genome-wide association and other genetic association studies

Genes (28):
MMP3, THBS1, CCR2, HMOX1, THBS4, PON2, MMP1, ITGB1, THBS2, NPPA, FGB, SERPINA1, ITGB3, F5, NOS3, SERPINE1, CYBA, AGTR1, MTHFR, HFE, CCR5, OLR1, CD14, ACE, PROCR,
ITGA2B, THBD, MEF2A
